Organism: Homo sapiens
Source: DISEASES (Jensen lab), knowledge channel; confidence from 1 to 5

Genes annotated directly: confidence 5, MedlinePlus (15):
- ADH1B
- ADH1C
- ADH4
- ALDH2 (aldehyde dehydrogenase 2 family member)
- CHRM2 (cholinergic receptor muscarinic 2)
- COMT (catechol-O-methyltransferase)
- DRD2 (dopamine receptor D2)
- DRD3 (dopamine receptor D3)
- GABRA2 (gamma-aminobutyric acid type A receptor subunit alpha2)
- GABRG3 (gamma-aminobutyric acid type A receptor subunit gamma3)
- HTR2A (5-hydroxytryptamine receptor 2A)
- OPRM1 (opioid receptor mu 1)
- SLC6A3 (solute carrier family 6 member 3)
- SLC6A4 (solute carrier family 6 member 4)
- TAS2R16 (taste 2 receptor member 16)

Term: alcohol use disorder
A substance abuse that involves the recurring use of alcoholic beverages despite negative consequences.
Identifier: DOID:1574
Synonyms: alcohol abuse; chronic alcoholic intoxication; ethanol abuse
Parent terms: is a substance abuse; is a Alcohol-Related Disorders
